GO term: hyperosmotic salinity response
Species: Dictyostelium discoideum
Database: Gene Ontology annotations
Description: Any process that results in a change in state or activity of a cell or an organism (in terms of movement, secretion, enzyme production, gene expression, etc.) as a result of detection of, or exposure to, an increase in the concentration of salt (particularly but not exclusively sodium and chloride ions) in the environment.
Identifier: GO:0042538
Synonyms: response to hyperosmotic salt stress
Parent terms: is a hyperosmotic response; is a response to salt stress
Aspect: biological process
Evidence codes: IBA biological aspect of ancestor

Genes annotated directly (1):
- DDB_G0289571 (hypothetical protein): involved in, IBA
